Abnormality of the skeletal system
Homo sapiens, Human Phenotype Ontology gene annotations

An abnormality of the skeletal system.

Identifier: HP:0000924
Synonyms: Skeletal abnormalities; Skeletal anomalies
Parent terms: is a Abnormality of the musculoskeletal system
Child terms with annotated genes: Ectopic calcification (263); Abnormal skeletal morphology (3325); Abnormality of limb bone (1865); Abnormal odontoid tissue morphology (229)
Further genes annotated only to more specific terms: 3272

Genes with this phenotype in their diseases (128):
- AGXT (alanine--glyoxylate aminotransferase): Primary hyperoxaluria type 1 (ORPHA:93598, occasional)
- ALG1 (ALG1 chitobiosyldiphosphodolichol beta-mannosyltransferase): ALG1-CDG (ORPHA:79327, frequent)
- ALG6 (ALG6 alpha-1,3-glucosyltransferase): ALG6-CDG (ORPHA:79320, occasional)
- ASXL3 (ASXL transcriptional regulator 3): Bainbridge-Ropers syndrome (ORPHA:352577, frequent)
- BRWD1 (bromodomain and WD repeat domain containing 1): Primary ciliary dyskinesia (ORPHA:244, occasional)
- BUB1 (BUB1 mitotic checkpoint serine/threonine kinase): Mosaic variegated aneuploidy syndrome (ORPHA:1052, occasional)
- BUB1B (BUB1 mitotic checkpoint serine/threonine kinase B): Mosaic variegated aneuploidy syndrome (ORPHA:1052, occasional)
- BUB3 (BUB3 mitotic checkpoint protein): Mosaic variegated aneuploidy syndrome (ORPHA:1052, occasional)
- CCDC39 (coiled-coil domain 39 molecular ruler complex subunit): Primary ciliary dyskinesia (ORPHA:244, occasional)
- CCDC40 (coiled-coil domain 40 molecular ruler complex subunit): Primary ciliary dyskinesia (ORPHA:244, occasional)
- CCNO (cyclin O): Primary ciliary dyskinesia (ORPHA:244, occasional)
- CDC42 (cell division cycle 42): Takenouchi-Kosaki syndrome (ORPHA:487796, occasional)
- CDON (cell adhesion associated, oncogene regulated): Midline interhemispheric variant of holoprosencephaly (ORPHA:93926, occasional); Lobar holoprosencephaly (ORPHA:93924, occasional); Alobar holoprosencephaly (ORPHA:93925, occasional); 1 more
- CEP57 (centrosomal protein 57): Mosaic variegated aneuploidy syndrome (ORPHA:1052, occasional)
- CFAP221 (cilia and flagella associated protein 221): Primary ciliary dyskinesia (ORPHA:244, occasional)
- CFAP298 (cilia and flagella associated protein 298): Primary ciliary dyskinesia (ORPHA:244, occasional)
- CFAP300 (cilia and flagella associated protein 300): Primary ciliary dyskinesia (ORPHA:244, occasional)
- CFAP74 (cilia and flagella associated protein 74): Primary ciliary dyskinesia (ORPHA:244, occasional)
- CLXN (calaxin): Primary ciliary dyskinesia (ORPHA:244, occasional)
- CRIPTO (cripto, EGF-CFC family member): Midline interhemispheric variant of holoprosencephaly (ORPHA:93926, occasional); Lobar holoprosencephaly (ORPHA:93924, occasional); Alobar holoprosencephaly (ORPHA:93925, occasional); 1 more
- DAW1 (dynein assembly factor with WD repeats 1): Primary ciliary dyskinesia (ORPHA:244, occasional)
- DISP1 (dispatched RND transporter family member 1): Midline interhemispheric variant of holoprosencephaly (ORPHA:93926, occasional); Lobar holoprosencephaly (ORPHA:93924, occasional); Alobar holoprosencephaly (ORPHA:93925, occasional); 1 more
- DLK1 (delta like non-canonical Notch ligand 1): Kagami-Ogata syndrome due to paternal uniparental disomy of chromosome 14 (ORPHA:96334, frequent)
- DLL1 (delta like canonical Notch ligand 1): Midline interhemispheric variant of holoprosencephaly (ORPHA:93926, occasional); Lobar holoprosencephaly (ORPHA:93924, occasional); Alobar holoprosencephaly (ORPHA:93925, occasional); 1 more
- DNAAF1 (dynein axonemal assembly factor 1): Primary ciliary dyskinesia (ORPHA:244, occasional)
- DNAAF11 (dynein axonemal assembly factor 11): Primary ciliary dyskinesia (ORPHA:244, occasional)
- DNAAF19 (dynein axonemal assembly factor 19): Primary ciliary dyskinesia (ORPHA:244, occasional)
- DNAAF2 (dynein axonemal assembly factor 2): Primary ciliary dyskinesia (ORPHA:244, occasional)
- DNAAF3 (dynein axonemal assembly factor 3): Primary ciliary dyskinesia (ORPHA:244, occasional)
- DNAAF4 (dynein axonemal assembly factor 4): Primary ciliary dyskinesia (ORPHA:244, occasional)
- DNAAF5 (dynein axonemal assembly factor 5): Primary ciliary dyskinesia (ORPHA:244, occasional)
- DNAAF6 (dynein axonemal assembly factor 6): Primary ciliary dyskinesia (ORPHA:244, occasional)
- DNAH1 (dynein axonemal heavy chain 1): Primary ciliary dyskinesia (ORPHA:244, occasional)
- DNAH11 (dynein axonemal heavy chain 11): Primary ciliary dyskinesia (ORPHA:244, occasional)
- DNAH5 (dynein axonemal heavy chain 5): Primary ciliary dyskinesia (ORPHA:244, occasional)
- DNAH7 (dynein axonemal heavy chain 7): Primary ciliary dyskinesia (ORPHA:244, occasional)
- DNAH9 (dynein axonemal heavy chain 9): Primary ciliary dyskinesia (ORPHA:244, occasional)
- DNAI1 (dynein axonemal intermediate chain 1): Primary ciliary dyskinesia (ORPHA:244, occasional)
- DNAI2 (dynein axonemal intermediate chain 2): Primary ciliary dyskinesia (ORPHA:244, occasional)
- DNAJB13 (DnaJ heat shock protein family (Hsp40) member B13): Primary ciliary dyskinesia (ORPHA:244, occasional)
- DNAJC21 (DnaJ heat shock protein family (Hsp40) member C21): Shwachman-Diamond syndrome (ORPHA:811, very frequent)
- DNAL1 (dynein axonemal light chain 1): Primary ciliary dyskinesia (ORPHA:244, occasional)
- DRC1 (dynein regulatory complex subunit 1): Primary ciliary dyskinesia (ORPHA:244, occasional)
- DRC2 (dynein regulatory complex subunit 2): Primary ciliary dyskinesia (ORPHA:244, occasional)
- DRC4 (dynein regulatory complex subunit 4): Primary ciliary dyskinesia (ORPHA:244, occasional)
- DSP (desmoplakin): Lethal acantholytic erosive disorder (ORPHA:158687, occasional)
- DYNC2LI1 (dynein cytoplasmic 2 light intermediate chain 1): Ellis-Van Creveld syndrome (ORPHA:289, occasional)
- EFL1 (elongation factor like GTPase 1): Shwachman-Diamond syndrome (ORPHA:811, very frequent)
- EVC (EvC ciliary complex subunit 1): Ellis-Van Creveld syndrome (ORPHA:289, occasional)
- EVC2 (EvC ciliary complex subunit 2): Ellis-Van Creveld syndrome (ORPHA:289, occasional)
- EXTL3 (exostosin like glycosyltransferase 3): Skeletal dysplasia-T-cell immunodeficiency-developmental delay syndrome (ORPHA:508533, very frequent)
- FGF8 (fibroblast growth factor 8): Midline interhemispheric variant of holoprosencephaly (ORPHA:93926, occasional); Lobar holoprosencephaly (ORPHA:93924, occasional); Alobar holoprosencephaly (ORPHA:93925, occasional); 1 more
- FGFR1 (fibroblast growth factor receptor 1): Lobar holoprosencephaly (ORPHA:93924, occasional); Semilobar holoprosencephaly (ORPHA:220386, occasional)
- FOXH1 (forkhead box H1): Midline interhemispheric variant of holoprosencephaly (ORPHA:93926, occasional); Lobar holoprosencephaly (ORPHA:93924, occasional); Alobar holoprosencephaly (ORPHA:93925, occasional); 1 more
- FOXJ1 (forkhead box J1): Primary ciliary dyskinesia (ORPHA:244, occasional)
- GAS1 (growth arrest specific 1): Midline interhemispheric variant of holoprosencephaly (ORPHA:93926, occasional); Lobar holoprosencephaly (ORPHA:93924, occasional); Alobar holoprosencephaly (ORPHA:93925, occasional); 1 more
- GAS2L2 (growth arrest specific 2 like 2): Primary ciliary dyskinesia (ORPHA:244, occasional)
- GLB1 (galactosidase beta 1): GM1 gangliosidosis type 1 (ORPHA:79255, very frequent)
- GLI1 (GLI family zinc finger 1): Ellis-Van Creveld syndrome (ORPHA:289, occasional)
- GLI2 (GLI family zinc finger 2): Midline interhemispheric variant of holoprosencephaly (ORPHA:93926, occasional); Lobar holoprosencephaly (ORPHA:93924, occasional); Alobar holoprosencephaly (ORPHA:93925, occasional); 1 more
- GNAS (GNAS complex locus): Mazabraud syndrome (ORPHA:57782, occasional)
- HBB (hemoglobin subunit beta): Beta-thalassemia intermedia (ORPHA:231222, frequent)
- HYDIN (HYDIN axonemal central pair apparatus protein): Primary ciliary dyskinesia (ORPHA:244, occasional)
- IARS2 (isoleucyl-tRNA synthetase 2, mitochondrial): Leigh syndrome (ORPHA:506, occasional)
- IDUA (alpha-L-iduronidase): Scheie syndrome (ORPHA:93474, very frequent); Hurler syndrome (ORPHA:93473, very frequent)
- JUP (junction plakoglobin): Lethal acantholytic erosive disorder (ORPHA:158687, occasional)
- KIF7 (kinesin family member 7): Multiple epiphyseal dysplasia-macrocephaly-facial dysmorphism syndrome (ORPHA:166024, very frequent)
- KNSTRN (kinetochore localized astrin (SPAG5) binding protein): Combined immunodeficiency with facio-oculo-skeletal anomalies (ORPHA:221139, frequent)
- LIG4 (DNA ligase 4): LIG4 syndrome (ORPHA:99812, occasional)
- LRRC56 (leucine rich repeat containing 56): Primary ciliary dyskinesia (ORPHA:244, occasional)
- MCIDAS (multiciliate differentiation and DNA synthesis associated cell cycle protein): Primary ciliary dyskinesia (ORPHA:244, occasional)
- MEG3 (maternally expressed 3): Kagami-Ogata syndrome due to paternal uniparental disomy of chromosome 14 (ORPHA:96334, frequent)
- MIR17HG (miR-17-92a-1 cluster host gene): Feingold syndrome type 2 (ORPHA:391646, very frequent)
- MTRR (5-methyltetrahydrofolate-homocysteine methyltransferase reductase): Methylcobalamin deficiency type cblE (ORPHA:2169, occasional)
- NEK10 (NIMA related kinase 10): Primary ciliary dyskinesia (ORPHA:244, occasional)
- NF1 (neurofibromin 1): Neurofibromatosis type 1 due to NF1 mutation or intragenic deletion (ORPHA:363700, frequent)
- NME5 (NME/NM23 family member 5): Primary ciliary dyskinesia (ORPHA:244, occasional)
- NME8 (NME/NM23 family member 8): Primary ciliary dyskinesia (ORPHA:244, occasional)
- NODAL (nodal growth differentiation factor): Midline interhemispheric variant of holoprosencephaly (ORPHA:93926, occasional); Lobar holoprosencephaly (ORPHA:93924, occasional); Alobar holoprosencephaly (ORPHA:93925, occasional); 1 more
- NUP107 (nucleoporin 107): Galloway-Mowat syndrome 7 (OMIM:618348, very rare)
- ODAD1 (outer dynein arm docking complex subunit 1): Primary ciliary dyskinesia (ORPHA:244, occasional)
- ODAD2 (outer dynein arm docking complex subunit 2): Primary ciliary dyskinesia (ORPHA:244, occasional)
- ODAD3 (outer dynein arm docking complex subunit 3): Primary ciliary dyskinesia (ORPHA:244, occasional)
- ODAD4 (outer dynein arm docking complex subunit 4): Primary ciliary dyskinesia (ORPHA:244, occasional)
- OFD1 (OFD1 centriole and centriolar satellite protein): Orofaciodigital syndrome type 1 (ORPHA:2750, occasional); Primary ciliary dyskinesia (ORPHA:244, occasional)
- PGM3 (phosphoglucomutase 3): PGM3-CDG (ORPHA:443811, occasional)
- PIK3CD (phosphatidylinositol-4,5-bisphosphate 3-kinase catalytic subunit delta): Combined immunodeficiency with facio-oculo-skeletal anomalies (ORPHA:221139, frequent)
- PLCH1 (phospholipase C eta 1): Alobar holoprosencephaly (ORPHA:93925, occasional)
- POR (cytochrome p450 oxidoreductase): Congenital adrenal hyperplasia due to cytochrome P450 oxidoreductase deficiency (ORPHA:95699, very frequent)
- PRKACA (protein kinase cAMP-activated catalytic subunit alpha): Ellis-Van Creveld syndrome (ORPHA:289, occasional)
- PRKACB (protein kinase cAMP-activated catalytic subunit beta): Ellis-Van Creveld syndrome (ORPHA:289, occasional)
- PRMT7 (protein arginine methyltransferase 7): Short stature-brachydactyly-obesity-global developmental delay syndrome (ORPHA:464288, very frequent)
- PTCH1 (patched 1): Midline interhemispheric variant of holoprosencephaly (ORPHA:93926, occasional); Lobar holoprosencephaly (ORPHA:93924, occasional); Alobar holoprosencephaly (ORPHA:93925, occasional); 1 more
- PYCR2 (pyrroline-5-carboxylate reductase 2): PYCR2-related microcephaly-progressive leukoencephalopathy (ORPHA:481152, occasional)
- RNU4ATAC (RNA, U4atac small nuclear): Microcephalic osteodysplastic primordial dwarfism types I and III (ORPHA:2636, very frequent)
- RPGR (retinitis pigmentosa GTPase regulator): Primary ciliary dyskinesia (ORPHA:244, occasional)
- RSPH1 (radial spoke head component 1): Primary ciliary dyskinesia (ORPHA:244, occasional)
- RSPH3 (radial spoke head 3): Primary ciliary dyskinesia (ORPHA:244, occasional)
- RSPH4A (radial spoke head component 4A): Primary ciliary dyskinesia (ORPHA:244, occasional)
- RSPH9 (radial spoke head component 9): Primary ciliary dyskinesia (ORPHA:244, occasional)
- RTL1 (retrotransposon Gag like 1): Kagami-Ogata syndrome due to paternal uniparental disomy of chromosome 14 (ORPHA:96334, frequent)
- SATB2 (SATB homeobox 2): SATB2-associated syndrome due to a pathogenic variant (ORPHA:576283, frequent)
- SBDS (SBDS ribosome maturation factor): Shwachman-Diamond syndrome (ORPHA:811, very frequent)
- SHH (sonic hedgehog signaling molecule): Midline interhemispheric variant of holoprosencephaly (ORPHA:93926, occasional); Lobar holoprosencephaly (ORPHA:93924, occasional); Alobar holoprosencephaly (ORPHA:93925, occasional); 1 more
- SIN3A (SIN3 transcription regulator family member A): SIN3-related intellectual disability syndrome due to a point mutation (ORPHA:500166, frequent)
- SIN3B (SIN3 transcription regulator family member B): SIN3-related intellectual disability syndrome due to a point mutation (ORPHA:500166, frequent)
- SIX3 (SIX homeobox 3): Midline interhemispheric variant of holoprosencephaly (ORPHA:93926, occasional); Lobar holoprosencephaly (ORPHA:93924, occasional); Alobar holoprosencephaly (ORPHA:93925, occasional); 1 more
- SLC34A1 (solute carrier family 34 member 1): Hereditary hypophosphatemic rickets with hypercalciuria (ORPHA:157215, frequent)
- SLC34A3 (solute carrier family 34 member 3): Hereditary hypophosphatemic rickets with hypercalciuria (ORPHA:157215, frequent)
- SLC35A2 (solute carrier family 35 member A2): SLC35A2-CDG (ORPHA:356961, very frequent)
- SLCO1B1 (solute carrier organic anion transporter family member 1B1): Hereditary Hyperbilirubinemia (OMIM:237450)
- SLCO1B3 (solute carrier organic anion transporter family member 1B3): Hereditary Hyperbilirubinemia (OMIM:237450)
- SMC1A (structural maintenance of chromosomes 1A): Semilobar holoprosencephaly (ORPHA:220386, occasional)
- SPAG1 (sperm associated antigen 1): Primary ciliary dyskinesia (ORPHA:244, occasional)
- SPART (spartin): Autosomal recessive spastic paraplegia type 20 (ORPHA:101000, frequent)
- SPEF2 (sperm flagellar and cilia associated 2): Primary ciliary dyskinesia (ORPHA:244, occasional)
- SPTBN1 (spectrin beta, non-erythrocytic 1): developmental delay, impaired speech, and behavioral abnormalities (OMIM:619475, 1/29)
- SSR4 (signal sequence receptor subunit 4): SSR4-CDG (ORPHA:370927, occasional)
- STAG2 (STAG2 cohesin complex component): Alobar holoprosencephaly (ORPHA:93925, occasional); Semilobar holoprosencephaly (ORPHA:220386, occasional)
- STIL (STIL centriolar assembly protein): Midline interhemispheric variant of holoprosencephaly (ORPHA:93926, occasional); Lobar holoprosencephaly (ORPHA:93924, occasional); Alobar holoprosencephaly (ORPHA:93925, occasional); 1 more
- STK36 (serine/threonine kinase 36): Primary ciliary dyskinesia (ORPHA:244, occasional)
- TGIF1 (TGFB induced factor homeobox 1): Midline interhemispheric variant of holoprosencephaly (ORPHA:93926, occasional); Lobar holoprosencephaly (ORPHA:93924, occasional); Alobar holoprosencephaly (ORPHA:93925, occasional); 1 more
- TMEM67 (transmembrane protein 67): RHYNS syndrome (ORPHA:140976, very frequent)
- TRIP13 (thyroid hormone receptor interactor 13): Mosaic variegated aneuploidy syndrome (ORPHA:1052, occasional)
- TTC12 (tetratricopeptide repeat domain 12): Primary ciliary dyskinesia (ORPHA:244, occasional)
- ZIC2 (Zic family zinc finger 2): Midline interhemispheric variant of holoprosencephaly (ORPHA:93926, occasional); Lobar holoprosencephaly (ORPHA:93924, occasional); Alobar holoprosencephaly (ORPHA:93925, occasional); 1 more
- ZMPSTE24 (zinc metallopeptidase STE24): Mandibuloacral dysplasia with type B lipodystrophy (ORPHA:90154, very frequent)
- ZMYND10 (zinc finger MYND-type containing 10): Primary ciliary dyskinesia (ORPHA:244, occasional)

Genes in whose patients this phenotype was looked for and not seen (2):
- HOXC13 (homeobox C13): ectodermal dysplasia 9, hair/nail type (OMIM:614931, 0/3)
- JKAMP : neurodevelopmental disorder with seizures and impaired intellectual and language development (OMIM:621533, 0/6)
